Gene list: TG(18:0/14:0/20:2n6)
Species: Homo sapiens
Database: Harmonizome dataset HMDB Metabolites of Enzymes
Link: http://www.hmdb.ca/metabolites/HMDB44682
Set type: metabolite
Association: protein-metabolite associations by manual literature curation
Measurement: association by literature curation

Genes (34):
- APOA1 (apolipoprotein A1)
- APOA4 (apolipoprotein A4)
- APOA5 (apolipoprotein A5)
- APOB (apolipoprotein B)
- APOC3 (apolipoprotein C3)
- APOE (apolipoprotein E)
- CD36 (CD36 molecule (CD36 blood group))
- CEL (carboxyl ester lipase)
- CES1 (carboxylesterase 1)
- CETP (cholesteryl ester transfer protein)
- CPT1A (carnitine palmitoyltransferase 1A)
- CPT1B (carnitine palmitoyltransferase 1B)
- CPT2 (carnitine palmitoyltransferase 2)
- DGAT1 (diacylglycerol O-acyltransferase 1)
- DGAT2 (diacylglycerol O-acyltransferase 2)
- LIPA (lipase A, lysosomal acid type)
- LIPC (lipase C, hepatic type)
- LIPE (lipase E, hormone sensitive type)
- LIPF (lipase F, gastric type)
- LIPG (lipase G, endothelial type)
- LPL (lipoprotein lipase)
- MGLL (monoglyceride lipase)
- MOGAT1 (monoacylglycerol O-acyltransferase 1)
- MOGAT2 (monoacylglycerol O-acyltransferase 2)
- MOGAT3 (monoacylglycerol O-acyltransferase 3)
- MTTP (microsomal triglyceride transfer protein)
- P4HB (prolyl 4-hydroxylase subunit beta)
- PLB1 (phospholipase B1)
- PNLIP (pancreatic lipase)
- PNLIPRP1 (pancreatic lipase related protein 1)
- PNLIPRP2 (pancreatic lipase related protein 2 (gene/pseudogene))
- PNPLA3 (patatin like domain 3, 1-acylglycerol-3-phosphate O-acyltransferase)
- PNPLA4 (patatin like domain 4, phospholipase and triacylglycerol lipase)
- SLC27A1 (solute carrier family 27 member 1)
